GOBP_MESODERMAL_CELL_DIFFERENTIATION
Homo sapiens, MSigDB 2026.2.Hs, GO biological process

mesodermal cell differentiation

Exact source: GO:0048333

Members (24):
EYA2, PAX2, ITGB4, ITGA3, TAF10, KDM6B, MIR150, SIX2, KLF4, GJA1, ITGB1, HMGA2, WNT3A, ITGA8, TRIM15, BMP4, FGFR2, DKK1, MIR145, ITGA2, MESP1, MIR200C, HOXA11, ITGB3
